Organism: Homo sapiens
Source: DSigDB
Evidence: text mining of abstracts

Genes named with it (1):
- PTGS1 (prostaglandin-endoperoxide synthase 1): PMID 20224826, 22495067, 24570829, 23629578, 22697257

Compound: Valdecoxib
